Organism: Homo sapiens
Source: Harmonizome dataset GeneRIF Biological Term Annotations
Set type: biological term
Association: gene-biological term associations from literature-supported statements describing functions of genes
Measurement: association by literature curation

Genes (74):
GLP1R, TRIM21, FCGR3A, TRIM28, AJUBA, CALR, ANXA6, BCAR1, LPL, SNIP1, MAGEA11, FOXA1, APOH, CD46, MAP1S, GP6, MPG, NRP1, MAPK8IP3, GRIN1, MLPH, AXL, C3, TICAM2, PTBP1,
NCOA6, MERTK, E2F3, EDF1, DMP1, DYRK1A, PLA2G2A, MAVS, CD2BP2, OLR1, E2F4, TULP1, PLA1A, RACK1, GRIN2A, TUB, GAS6, AR, STAT6, F10, DCP1A, TAP1, CTTN, SMAD3, PNRC2,
HDAC1, RNPC3, ITGB3, DYSF, GNRH1, CDC45, KNG1, TBK1, F2R, MAPT, ADIPOR1, BLM, ACE, MAP2, DCP2, SND1, MS4A1, SMAD2, AFF4, ITGA2B, TAP2, TCF7L2, CLTC, PRPF6

Gene set: bridging
